# spondylometaphyseal dysplasia-cone-rod dystrophy syndrome

Organism: Homo sapiens
Source: GenCC gene-disease validity submissions

Genes (1):
- PCYT1A (phosphate cytidylyltransferase 1A, choline): definitive (autosomal recessive, ClinGen) PMID:24387990 PMID:24387991; strong (autosomal recessive, Labcorp Genetics (formerly Invitae)) PMID:15798219 PMID:24387990; supportive (autosomal recessive, Orphanet) PMID:24387990 PMID:24387991; definitive (autosomal recessive, G2P) PMID:24387990 PMID:24387991; 1 more

Identifier: MONDO:0012160
